KDELR2 (Homo sapiens): relations recorded in MSigDB transcription factor motif sets

KDELR2 has its expression controlled by ATF6; CREB1; CUX1; E4F1; GTF2A1; GTF2A2; MAF; MAFG; NFE2L1; PAX5.